Organism: Homo sapiens
Source: miEAA, miRWalk GO mature

microRNAs (39):
hsa-let-7a-5p hsa-let-7b-5p hsa-let-7c-5p hsa-let-7d hsa-let-7d-5p hsa-miR-103a-3p hsa-miR-107 hsa-miR-125b-5p hsa-miR-130a-3p hsa-miR-130b-3p hsa-miR-130b-5p hsa-miR-149-5p hsa-miR-154-5p hsa-miR-155-5p hsa-miR-16-5p hsa-miR-18a-5p hsa-miR-192-5p hsa-miR-195-5p hsa-miR-196a-5p hsa-miR-215-5p hsa-miR-221-3p hsa-miR-222-3p hsa-miR-296-3p hsa-miR-29a-3p hsa-miR-29c-3p
hsa-miR-320a-3p hsa-miR-335-5p hsa-miR-340-5p hsa-miR-374a-5p hsa-miR-425-5p hsa-miR-484 hsa-miR-519a-3p hsa-miR-590-3p hsa-miR-744-5p hsa-miR-877-3p hsa-miR-92a-3p hsa-miR-92b-3p hsa-miR-98-5p hsa-miR-99a-5p

microRNA set: GO0010626 negative regulation of schwann cell proliferation
